structural constituent of postsynapse
Homo sapiens, Gene Ontology annotations

The action of a molecule that contributes to the structural integrity of a postsynapse.

Identifier: GO:0099186
Parent terms: is a structural constituent of synapse
Child terms with annotated genes: structural constituent of postsynaptic specialization (9); structural constituent of postsynaptic actin cytoskeleton (11); structural constituent of postsynaptic intermediate filament cytoskeleton (3)
Aspect: molecular function
Evidence codes: IDA direct assay; IEA electronic annotation; IMP mutant phenotype

Genes annotated directly (2):
- ACTN1 (actinin alpha 1): enables, IDA (occurs in glutamatergic synapse; occurs in hippocampal formation) PMID:29429936; IMP (occurs in glutamatergic synapse; occurs in hippocampal formation) PMID:29429936
- SPTBN2 (spectrin beta, non-erythrocytic 2): enables, IEA

Further genes annotated to more specific terms (23):
- POTEJ (POTE ankyrin domain family member J)
- POTEI (POTE ankyrin domain family member I)
- DLG4 (discs large MAGUK scaffold protein 4)
- NEFH (neurofilament heavy chain)
- PPFIA2 (PPFI scaffold protein A2)
- ACTBL2 (actin beta like 2)
- RAPSN (receptor associated protein of the synapse)
- POTEKP (POTE ankyrin domain family member K, pseudogene)
- ACTB (actin beta)
- DLG2 (discs large MAGUK scaffold protein 2)
- GIT1 (GIT ArfGAP 1)
- DLG1 (discs large MAGUK scaffold protein 1)
- TANC2 (tetratricopeptide repeat, ankyrin repeat and coiled-coil containing 2)
- DBNL (drebrin like)
- POTEF (POTE ankyrin domain family member F)
- DLG3 (discs large MAGUK scaffold protein 3)
- NEFL (neurofilament light chain)
- INA (internexin neuronal intermediate filament protein alpha)
- ACTL8 (actin like 8)
- SHANK1 (SH3 and multiple ankyrin repeat domains 1)
- POTEE (POTE ankyrin domain family member E)
- ACTG1 (actin gamma 1)
- ACTN2 (actinin alpha 2)
